# nephritis

Organism: Caenorhabditis elegans
Source: Alliance of Genome Resources disease annotations
Evidence codes: IEA electronic annotation

A kidney disease that is characterized by an inflammation of the kidneys.

Associated genes (21):
- acn-1 (Inactive angiotensin-converting enzyme-related protein): implicated via orthology, IEA based on ACE (Hsa)
- ced-3 (Cell death protein 3 subunit p17): marker via orthology, IEA based on Casp8 (Rno)
- csp-3 (Non-catalytic caspase homolog csp-3): marker via orthology, IEA based on Casp8 (Rno)
- cyd-1 (G1/S-specific cyclin-D): marker via orthology, IEA based on Ccnd2 (Rno)
- F26E4.7 (FAS1 domain-containing protein): marker via orthology, IEA based on Postn (Rno)
- F53E2.2 (Actin-depolymerizing factor 1): marker via orthology, IEA based on Cfl1 (Rno)
- kin-32 (Inactive tyrosine-protein kinase kin-32): implicated via orthology, IEA based on Ptk2 (Rno), Ptk2b (Rno)
- parp-1 (Poly): implicated via orthology, IEA based on PARP1 (Hsa)
- pat-2 (Integrin alpha pat-2): implicated via orthology, IEA based on Itga4 (Rno)
- pat-3 (Integrin beta pat-3): implicated via orthology, IEA based on Itgb2 (Rno)
- shc-1 (SHC-transforming protein homolog 1): implicated via orthology, IEA based on Shc1 (Rno)
- sir-2.4 (NAD-dependent protein deacetylase sir-2.4): marker via orthology, IEA based on SIRT6 (Hsa)
- snr-3 (Sm domain-containing protein;putative small nuclear ribonucleoprotein Sm D1): implicated via orthology, IEA based on SNRPD1 (Hsa), Snrpd1 (Rno)
- srp-1 (Serpin domain-containing protein): marker via orthology, IEA based on Serpinb7 (Rno)
- srp-2 (Serpin domain-containing protein): marker via orthology, IEA based on Agt (Rno), Serpinb7 (Rno)
- srp-3 (Serpin domain-containing protein): marker via orthology, IEA based on Serpinb7 (Rno)
- srp-6 (Serpin domain-containing protein): marker via orthology, IEA based on Agt (Rno), Serpinb7 (Rno)
- srp-7 (Serpin domain-containing protein): marker via orthology, IEA based on Agt (Rno), Serpinb7 (Rno)
- srp-8 (Serpin domain-containing protein): marker via orthology, IEA based on Agt (Rno), Serpinb7 (Rno)
- tag-68 (Mothers against decapentaplegic homolog): marker via orthology, IEA based on Smad6 (Rno), Smad7 (Rno)
- zmp-5 (Peptidase metallopeptidase domain-containing protein): implicated via orthology, IEA based on Mmp2 (Rno)

Further genes annotated to more specific terms (135):
- abt-2 (ABC transporter domain-containing protein)
- add-1 (Adducin-related protein 1;Class II aldolase/adducin N-terminal domain-containing protein)
- add-2 (Adducin-related protein 2;Class II aldolase/adducin N-terminal domain-containing protein)
- ani-1 (Anillin-like protein 1)
- ani-2 (Anillin-like protein 2)
- ani-3 (Anillin-like protein 3)
- arx-1 (Actin-related protein 3)
- atn-1 (Alpha-actinin, sarcomeric)
- bre-4 (Beta-1,4-N-acetylgalactosaminyltransferase bre-4)
- C15C8.4 (Alpha-2-macroglobulin RAP C-terminal domain-containing protein)
- C27C7.5 (Galectin)
- C36B7.2 (Protein kinase domain-containing protein)
- cbp-1 (Protein cbp-1)
- cdap-2 (SH3 domain-containing protein)
- ced-9 (Apoptosis regulator ced-9)
- cki-1 (Cyclin-dependent kinase inhibitor 1)
- cki-2 (Cyclin-dependent kinase inhibitor domain-containing protein)
- crb-1 (uncharacterized protein)
- cyp-13A1 (Putative cytochrome P450 CYP13A1)
- cyp-13A10 (Putative cytochrome P450 CYP13A10)
- cyp-13A11 (Cytochrome P450)
- cyp-13A12 (Cytochrome P450)
- cyp-13A2 (Putative cytochrome P450 CYP13A2)
- cyp-13A3 (Putative cytochrome P450 CYP13A3)
- cyp-13A4 (Putative cytochrome P450 CYP13A4)
- cyp-13A5 (Putative cytochrome P450 CYP13A5)
- cyp-13A6 (Putative cytochrome P450 CYP13A6)
- cyp-13A7 (Putative cytochrome P450 CYP13A7)
- cyp-13A8 (Putative cytochrome P450 CYP13A8)
- cyp-13B1 (Putative cytochrome P450 cyp-13B1)
- cyp-13B2 (Cytochrome P450)
- cyp-25A2 (Cytochrome P450)
- cytb-5.1 (Cytochrome b5)
- daf-2 (Insulin-like receptor subunit beta;Protein kinase domain-containing protein;receptor protein-tyrosine kinase)
- daf-4 (Cell surface receptor daf-4;Serine/threonine-protein kinase receptor;receptor protein serine/threonine kinase)
- dbl-1 (Protein dbl-1)
- dgk-2 (DAGKc domain-containing protein;Diacylglycerol kinase)
- egl-15 (Myoblast growth factor receptor egl-15;receptor protein-tyrosine kinase)
- egl-38 (Paired box protein 5 homolog)
- emb-9 (Collagen alpha-1(IV) chain)
- ensh-1 (Fibrinogen C-terminal domain-containing protein)
- F07F6.8 (Apolipoprotein L3-like)
- F15E6.6 (Xanthine dehydrogenase)
- F46A8.4 (Galectin)
- F46A8.5 (Galectin)
- F46A8.8 (Galectin)
- F49F1.10 (Galectin)
- F49F1.18 (Galectin)
- F49F1.9 (Galectin)
- F53A10.2 (Rap-GAP domain-containing protein)
- F59F5.3 (Protein kinase domain-containing protein)
- fan-1 (Fanconi-associated nuclease;Fanconi-associated nuclease 1 homolog)
- gad-3 (putative aldehyde oxidase gad-3)
- gei-17 (E3 SUMO-protein ligase gei-17)
- gldi-2 (EGF-like domain-containing protein)
- hsp-12.1 (SHSP domain-containing protein)
- hsp-12.2 (Heat shock protein Hsp-12.2)
- hsp-25 (SHSP domain-containing protein)
- hum-1 (Unconventional myosin-Ie)
- hum-7 (Unconventional myosin-IXa-like)
- ina-1 (Integrin alpha ina-1)
- jnk-1 (Stress-activated protein kinase jnk-1)
- jun-1 (BZIP domain-containing protein;Transcription factor jun-1)
- K03B8.6 (uncharacterized protein)
- K09B11.5 (Tyrosine-protein kinase)
- kin-21 (Tyrosine-protein kinase)
- let-2 (Collagen alpha-2(IV) chain)
- let-363 (Target of rapamycin homolog)
- let-805 (Fibronectin type-III domain-containing protein;SHOCT domain-containing protein)
- lrp-1 (Low-density lipoprotein receptor-related protein)
- magi-1 (Guanylate kinase;Membrane-associated guanylate kinase, WW and PDZ domain-containing protein 2;PDZ domain-containing protein)
- metr-1 (putative methionine synthase)
- mif-1 (L-dopachrome isomerase)
- mlt-11 (Papilin)
- mlt-7 (Peroxidase mlt-7 light chain)
- mthf-1 (putative methylenetetrahydrofolate reductase (NADPH))
- mua-3 (Transmembrane cell adhesion receptor mua-3)
- nep-2 (Neprilysin-2)
- nex-2 (Annexin)
- nhr-6 (Nuclear hormone receptor family member nhr-6)
- nmy-1 (Myosin-11)
- nmy-2 (Myosin-11)
- nsy-1 (Mitogen-activated protein kinase kinase kinase nsy-1;mitogen-activated protein kinase kinase kinase)
- ost-1 (Kazal-like domain-containing protein;SPARC)
- otub-1 (Ubiquitin thioesterase otubain-like)
- paf-1 (1-alkyl-2-acetylglycerophosphocholine esterase)
- paf-2 (Platelet-activating factor acetylhydrolase homolog 2)
- pax-2 (Paired box protein 2 homolog)
- plc-1 (1-phosphatidylinositol 4,5-bisphosphate phosphodiesterase epsilon-1;Phosphoinositide phospholipase C)
- pmk-1 (Mitogen-activated protein kinase pmk-1)
- pmk-2 (Mitogen-activated protein kinase pmk-2;mitogen-activated protein kinase)
- pvf-1 (Platelet-derived growth factor (PDGF) family profile domain-containing protein)
- rgs-10 (Regulator of G-protein signaling rgs-10)
- rgs-11 (Regulator of G-protein signaling rgs-11)
- rgs-7 (C2 domain-containing protein;RGS domain-containing protein;Regulator of G-protein signaling rgs-7)
- rho-1 (Ras-like GTP-binding protein rhoA)
- rme-2 (EGF-like domain-containing protein)
- sec-6 (Exocyst complex component 3)
- sex-1 (Steroid hormone receptor family member cnr14)
- skn-1 (BZIP domain-containing protein;Protein skinhead-1)
- sknr-1 (BZIP domain-containing protein)
- skpo-1 (Peroxidase skpo-1)
- skpo-2 (peroxidase)
- slt-1 (Slit homolog 1 protein)
- sma-2 (Dwarfin sma-2;MH2 domain-containing protein)
- snr-6 (putative small nuclear ribonucleoprotein E)
- sox-4 (Sex-determining region Y protein)
- srgp-1 (Rho-GAP domain-containing protein)
- sta-1 (Signal transducer and activator of transcription 1)
- sto-1 (Band 7 domain-containing protein;Stomatin-1)
- sto-2 (Stomatin-2)
- sto-3 (Stomatin-3)
- sto-5 (Band 7 domain-containing protein)
- syg-2 (Nephrin;Synaptogenesis protein syg-2)
- T18D3.9 (Mitochondrial inner membrane protein Mpv17)
- T25B9.5 (Tyrosine-protein kinase)
- tax-6 (Serine/threonine-protein phosphatase 2B catalytic subunit)
- tig-2 (TGF-beta family profile domain-containing protein)
- trp-1 (Transient receptor ion channel domain-containing protein;Transient-receptor-potential-like protein)
- unc-122 (Olfactomedin-like domain-containing protein)
- wrt-1 (Warthog protein 1 N-product)
- wrt-4 (Warthog protein 4 N-product)
- wrt-6 (Warthog protein 6 N-product)
- wrt-7 (Warthog protein 1)
- wrt-8 (Warthog protein 8 N-product)
- xdh-1 (xanthine dehydrogenase)
- Y34B4A.4 (Rap guanine nucleotide exchange factor 1;Ras-GEF domain-containing protein)
- Y52D5A.2 (Tyrosine-protein kinase)
- Y69E1A.3 (Tyrosine-protein kinase)
- Y71H2AM.11 (Peptidase M20 dimerization domain-containing protein)
- ZK1128.7 (SHSP domain-containing protein)
- ZK287.4 (BPTI/Kunitz inhibitor domain-containing protein)
- zmp-2 (Matrix metalloproteinase-B)
- zmp-3 (Matrix metalloproteinase-C)
- zmp-6 (Peptidase metallopeptidase domain-containing protein)

Identifier: DOID:10952
Synonyms: nephritides
Parent terms: is a kidney disease; is a Inflammation
Child terms with annotated genes: lupus nephritis (6); interstitial nephritis (12); Alport syndrome (7); pyelitis (6); glomerulonephritis (130)
